# positive regulation of lipid metabolic process

Organism: Mus musculus
Source: Gene Ontology annotations
Aspect: biological process
Evidence codes: IDA direct assay; ISO sequence orthology; ISS sequence or structural similarity; NAS non-traceable author statement

Any process that activates or increases the frequency, rate or extent of the chemical reactions and pathways involving lipids.

Genes annotated directly (4):
- Angptl3 (angiopoietin-like 3): involved in, NAS PMID:11788823
- Angptl4 (angiopoietin-like 4): involved in, NAS PMID:12401877
- Disp3 (dispatched RND transporter family member 3): involved in, ISS; ISO
- Mup1 (major urinary protein 1): involved in, IDA PMID:19336396

Genes annotated directly: involved in, ISS (5):
Mup11, Mup2, Mup3, Mup4, Mup5

Further genes annotated to more specific terms (180):
Abcd1, Abcd2, Abcg1, Abcg4, Abhd5, Abhd6, Acsl3, Acsl5, Adgrf5, Adipoq, Adipor1, Adora1, Adora2b, Adrb3, Agt, Agtr1a, Agtr1b, Akt1, Akt2, Anxa1, Apoa1, Apoa2, Apoa4, Apoa5, Apoc2,
Apoc3, Apoe, Apoh, Avp, Avpr1a, Bmp6, C1qtnf2, Capn2, Ccdc3, Ccn1, Cd36, Cd74, Ces1a, Ces1e, Ces1f, Ces1g, Cga, Chlsn, Chp1, Clstn3, Cnep1r1, Cpt1a, Creb1, Crebl2, Ctdnep1,
Cyp17a1, Cyp7a1, Dab2, Daglb, Dgat1, Dgat2, Dgkh, Edn1, Edn2, Eef1a2, Elovl5, Enpp7, Erbb4, Fabp1, Fabp3, Fam120a, Fdps, Fgf1, Fgf21, Fshb, Gdf15, Gh, Ghsr, Gnai1, Gpam,
Gpihbp1, Gpld1, Gpr146, Hnf4a, Hsd17b13, Htr2a, Htr2b, Htr2c, Ifng, Igf1, Igf1r, Igf2, Il1a, Il1b, Insig1, Insig2, Irs1, Irs2, Kat2b, Kat5, Klhl25, Kpnb1, Ldlr, Lpgat1, Mapk1,
Mapk9, Mbtps1, Mbtps2, Mc2r, Mfsd2a, Mid1ip1, Mlst8, Mlxipl, Mlycd, Mtln, Mtor, Npy1r, Nr1d1, Nr1h2, Nr1h3, Nr1h4, Nr5a2, Nucb2, Obp2a, Paqr3, Pck1, Pcx, Pitpnm1, Pitpnm2, Pla2g3,
Pla2g4a, Pla2g5, Pla2g6, Plaa, Plch2, Plin3, Plin5, Pnpla2, Pomc, Por, Ppara, Ppard, Pparg, Ppargc1a, Prkaca, Prkcd, Prkce, Ptgs2, Qki, Rab38, Rdh1, Rdh10, Rdh16, Rdh16f2, Rdh19,
Rdh9, Rgn, Rptor, Scap, Scarb1, Scp2, Sct, Sctr, Sec14l2, Sirt2, Sirt3, Sirt4, Slc27a1, Slc45a3, Smpd3, Sorbs1, Spata18, Sphk2, Srebf1, Srebf2, Srsf1, Star, Stard4, Tafazzin, Tcf7l2,
Tnf, Twist1, Wnt4, Zbtb20, Zfp750

Identifier: GO:0045834
Synonyms: positive regulation of lipid metabolism; up regulation of lipid metabolic process; up-regulation of lipid metabolic process; upregulation of lipid metabolic process
Parent terms: is a positive regulation of metabolic process; is a regulation of lipid metabolic process
Regulates: positively regulates lipid metabolic process
Child terms with annotated genes: positive regulation of fatty acid metabolic process (54); positive regulation of steroid metabolic process (56); positive regulation of lipid biosynthetic process (137); positive regulation of lipid catabolic process (38); positive regulation of triglyceride metabolic process (29); positive regulation of lipid kinase activity (1); positive regulation of phospholipid metabolic process (23)
